# positive regulation of cell-substrate adhesion

Organism: Drosophila melanogaster
Source: Gene Ontology annotations
Aspect: biological process
Evidence codes: IMP mutant phenotype

Any process that increases the frequency, rate or extent of cell-substrate adhesion. Cell-substrate adhesion is the attachment of a cell to the underlying substrate via adhesion molecules.

Genes annotated directly (1):
- eater (eater): involved in, IMP PMID:25681394

Further genes annotated to more specific terms (3):
- Fhos (Formin homology 2 domain containing)
- Rac1 (Rac1)
- Ret (Ret oncogene)

Identifier: GO:0010811
Parent terms: is a regulation of cell-substrate adhesion; is a positive regulation of cell adhesion
Regulates: positively regulates cell-substrate adhesion
Child terms with annotated genes: positive regulation of cell-matrix adhesion (2); positive regulation of substrate adhesion-dependent cell spreading (1)
